GO term: stabilization of membrane potential
Species: Sus scrofa
Database: Gene Ontology annotations
Description: The accomplishment of a non-fluctuating membrane potential, the electric potential existing across any membrane arising from charges in the membrane itself and from the charges present in the media on either side of the membrane.
Identifier: GO:0030322
Parent terms: is a regulation of membrane potential
Aspect: biological process
Evidence codes: IEA electronic annotation

Genes annotated directly (1):
- CLCN2 (chloride voltage-gated channel 2): involved in, IEA
